Transcription factor: Fli1 (Fli1 proto-oncogene, ETS transcription factor)
Organism: Mus musculus
Source: UniBind robust binding sites (part 3 of 7)
Method: ChIP-seq peaks with a well-placed motif match, within 1000 bases of a transcription start site; from most of the collection's experiments

Genes with a site, most supported first, continued:
Gm26940, Mir219c, Agpat1, Dxo, Whr1, ENSMUSG00000096022, Clic1, ENSMUSG00000092368, Zfp57, ENSMUSG00000089849, Supt3, Polh, Xpo5, Pex39, Trerf1, Mocs1, Gm20540, Hdgfl2, Sema6b, Safb2, Safb, Ranbp3, Man2a1, Rab12, Slc30a6,
Cebpzos, Qpct, ENSMUSG00000117442, Lrpprc, Prkce, Ttc7, 4833418N02Rik, ENSMUSG00000117361, Gm7400, Svil, Rab18, Rnf125, Tpgs2, AW554918, Sap130, Map3k2, ENSMUSG00000089529, Stard4, Reep5, Brd8, Kif20a, Sting1, Gm41693, Pfdn1, Rnf14,
Fgf1, Rbm27, Gm4013, Dcp2, Fem1c, Csnk1g3, Slc12a2, Chsy3, Tcof1, Gm50368, Malt1, Oacyl, 4930546C10Rik, 4930503L19Rik, Stard6, Smad4, Cxxc1, Gm23301, Dym, Adnp2, Rbfa, Slc66a2, ENSMUSG00000117888, 4930445N18Rik, Ptgr3,
Rttn, Mir6359, Lrp5, ENSMUSG00000117739, Kmt5b, Tcirg1, Coro1b, Ankrd13d, Pcx, Slc29a2, Gm16538, Pola2, Sac3d1, Ppp2r5b, Atg2a, Naa40, Stx5a, Ganab, Gm50345, Fads1, Tmem109, Mrpl16, Gm45116, Ostf1, Nmrk1,
Klf9, Ptar1, Zng1, Smarca2, Gm47735, Lcor, Hps1, Gm16244, Btrc, ENSMUSG00000114673, Hps6, Gsto1, Add3, Dusp5, Gm50394, ENSMUSG00000110210, ENSMUSG00000043623, Fam204a, Usp6nl, ENSMUSG00000118578, Hacd1, Mllt10, Pnpla7, Paxx, C8g,
Fbxw5, Med27, Rapgef1, Coq4, Trub2, ENSMUSG00000090157, Bbln, Gsn, Ggta1, Zbtb26, Gm25081, Psmb7, Rpl35, Acvr2a, Rbm43, Nr4a2, Acvr1, Upp2, Dhrs9, Map3k20, Scrn3, Cirsr, Agps, Dusp19, Tfpi,
Ctnnd1, Madd, Lmo2, Fmn1, ENSMUSG00000085448, ENSMUSG00000099470, Chst14, Dnajc17, Zfyve19, Spint1, Ino80, Oip5os1, Ehd4, Secisbp2l, Bcl2l11, Gm14010, Zc3h6, Gm10762, Mavs, Dtd1, Cst3, Nsfl1c, 6820408C15Rik, Zcchc3, Tspyl3,
Efcab8, Sla2, Ctnnbl1, Ralgapb, Ift52, Dbndd2, Pcif1, Elmo2, Eya2, ENSMUSG00000085129, Cebpb, Nfatc2, Gid8, Ppdpf, Samd10, Rbis, Nhlrc3, Proser1, Ufm1, Exosc8, Alg5, Spart, Rnf13, ENSMUSG00000106553, Schip1,
Map9, Tlr2, Mnd1, Arhgef11, ENSMUSG00000093230, Pear1, Glmp, Clk2, Mtx1, Zbtb7b, Il6ra, Gm42809, Atp8b2, Hax1, Gm19710, Chtop, Psmd4, Sema6c, Cers2, ENSMUSG00000093424, Ensa, Aph1a, H2ac21, Gm15444, ENSMUSG00000106431,
Gm15471, Phtf1, Phtf1os, Magi3, Cttnbp2nl, I830077J02Rik, Cd53, Strip1, ENSMUSG00000078604, Ahcyl1, Gstm4, Sars1, ENSMUSG00000105509, Pde5a, Larp7, Zgrf1, Egf, Ppa2, Gm43254, Bank1, Dapp1, Rap1gds1, Znhit6, Spata1, Gng5,
Chd7, Gm11827, Rbm12b2, Zfp292, Tzmp1, Topors, Atosb, Polr1e, Nans, Tgfbr1, Nipsnap3b, Ptpn3, Snx30, Rgs3, Gm11751, Acer2, ENSMUSG00000054351, Gm49891, Usp1, Pde4b, Ttc4, Yipf1, Zyg11b, Btf3l4, Ttc39a,
Ttc39aos1, Tal1, C530005A16Rik, ENSMUSG00000094405, St3gal3, Elovl1, Cdc20, P3h1, Ybx1, Gm37817, Nfyc, Akirin1, Mrps15, Oscp1, Ago4, Psmb2, Ccdc28b, Zcchc17, Snrnp40, ENSMUSG00000070717, Rcc1, Atp5if1, Gm12999, ENSMUSG00000081647, Fam76a,
Wdtc1, Rps6ka1, Sh3bgrl3, Zfp593, Cnr2, Fuca1, Hnrnpr, ENSMUSG00000085395, Fblim1, Casp9, Mthfr, Clcn6, Gm15969, Pik3cd, Klhl21, Gm9768, Tnfrsf14, Mib2, Atad3a, Atad3aos, Pex1, Rbm48, Cldn12, Rsbn1l, Tomm7,
Galnt11, ENSMUSG00000054116, Insig1, Gm26608, Rbm33, Nrbp1, Gm9970, ENSMUSG00000107277, Prr14l, Ywhah, Fam53a, Letm1, Nelfa, Add1, Mir7036b, Slc2a9, Gm43020, Sepsecs, Klhl5, Pds5a, Rhoh, Gnpda2, Commd8, Fip1l1, ENSMUSG00000107061,
Mob1b, Pf4, Cdkl2, Cnot6l, Gm33370, Prdm8, ENSMUSG00000089809, Hnrnpdl, Enoph1, Lin54, Gpat3, ENSMUSG00000087611, Gbp9, Btbd8, Slc49a3, Lhfpl7, Acads, Srsf9, Cox6a1, ENSMUSG00000107288, ENSMUSG00000081282, Wsb2, Acad12, Pheta1, ENSMUSG00000104719,
Atp2a2, Camkk2, Gm43684, Rnf34, AI480526, Kntc1, Rsrc2, Kmt5a, ENSMUSG00000088123, ENSMUSG00000072573, Limk1, Rhbdd2, Dtx2, Trim56, Gnb2, Fbxo24, Get4, Cox19, Gm42424, Micall2, ENSMUSG00000087248, Mrm2, Nudt1, Snx8, Eif2ak1,
Aimp2, ENSMUSG00000079109, Zkscan14, Lnx2, Gm15408, Gng11, Bet1, C1galt1, Ica1, Coxfa4, Mdfic, ENSMUSG00000098567, ENSMUSG00000098767, ENSMUSG00000098874, Rbm28, Bpgm, Zc3hav1l, Ift56, Gm38294, Arhgef5, Gm44731, Pdia4, Lrrc61, Pals2, Chn2,
Vopp1, Abcg2, Kdm3a, Ggcx, ENSMUSG00000108264, Dok1, Ino80b, Mob1a, Abtb1, Mcm2, Slc41a3, Gm20705, Rad18, Creld1, Gm43912, Mbd4, Ift122, ENSMUSG00000092625, Rad52, ENSMUSG00000097831, Atp6v1e1, Ptpn6, Spsb2, Tnfrsf1a, Smim10l1,
Irag2, ENSMUSG00000087277, Resf1, ENSMUSG00000085039, Cnot3, Leng1, Gm15929, Ppp6r1, Gm44878, Ube2s, Gm45069, C5ar2, Arhgap35, Gm44589, ENSMUSG00000086533, Opa3, Vasp, Mark4, Relb, Clptm1, Lncob1, Zfp93, Zfp61, Zfp94, Phldb3,
Dmac2, Timm50, Gm44710, Mrps12, Sars2, Capns1, Kmt2b, Mir3569, Etv2, Pdcd2l, Gm12758, ENSMUSG00000086526, Cep89, Faap24, Bcl2l12, Mir150, ENSMUSG00000110279, Rps11, Cd37, Sergef, Tubgcp5, Atp10a, Mfge8, Cib1, Gdpgp1,
Rccd1, Fes, Gm44851, Blm, Gm15880, Iqgap1, Tm6sf1, Gm45014, Tlnrd1, C230038L03Rik, Tsku, Emsy, Uvrag, Gm45185, Slco2b1, Relt, Rrm1, Mical2, Pik3c2a, ENSMUSG00000108461, Rps15a, Coq7, Gde1, Mettl9, ENSMUSG00000053358,
Prkcb, Il4ra, Katnip, Gtf3c1, Sbk1, Coro1a, Taok2, Cdipt, Cdiptos, Maz, ENSMUSG00000000486, Sephs2, Gm44729, Itgal, Fbrs, Fbxl19, Tacc2, Oat, Eef1akmt2, Ctbp2, Mki67, Stk32c, Lrrc27, Gm45328, Ifitm2,
Gm45717, Cd151, Ctsd, Igf2, Cars1, ENSMUSG00000086828, Mrgpre, LTO1, Bc1, Snapc2, Mir7654, Fbxo25, Xkr5, Ckap2, Vps36, Gm45412, Ash2l, Plpbp, ENSMUSG00000091154, Eif4ebp1, Gsr, Dctn6, AI429214, Gm16675, Hpf1,
Isyna1, Arrdc2, Eps15l1, Gm45779, ENSMUSG00000093276, Prmt9, Slc10a7, Rbmxl1, Anapc10, Abce1, Smarca5, Gm45778, Samd1, Mir8111, Mir27a, Mir24-2, Mir23a, Gm26532, Mir3074-2, Mri1, Lyl1, Gadd45gip1, Syce2, Get3, Trir,
N4bp1, ENSMUSG00000098434, ENSMUSG00000098534, Dok4, Kifc3, Terb1, Carmil2, Enkd1, 4933405L10Rik, Slc12a4, Dpep2, Vps4a, Gm16208, Cyb5b, Pkd1l3, Dnaaf1, Hsdl1, Meak7, Rpl13, ENSMUSG00000064450, Ccsap, Sprtn, Exoc8, Fut4, Mre11a,
Ankrd49, Cdc37, AB124611, Dpy19l1, Gm47772, Snx19, ENSMUSG00000111109, Slc37a4, Gm47204, Ireb2, Snx33, Ptpn9, Scamp2, Stoml1, Gm5122, Kif23, Map2k5, Tipin, Dis3l, Pif1, Rab8b, Gm47818, C920006O11Rik, Mto1, Gm17324,
Phip, 4930554C24Rik, Tent5a, Syncrip, Minar1, Dipk2a, Tfdp2, Slc25a36, Rbp2, Mrps22, Cep70, Gm38327, Trf, Uba5, Acad11, Parp3, Rrp9, Tusc2, Uba7, Apeh, Arpp21, Gm33460, Exog, 4930516B21Rik, Tmem158,
Usp27x, Gm14379, Gripap1, Otud5, Slc35a2, Rbm3, Rbm3os, Bcor, 1810030O07Rik, Pgrmc1, Steep1, Rpl39, Mcts1, Hprt1, Vma21, Arhgap4, ENSMUSG00000015290, Zfx, Nono, Ogt, Cxcr3, Pbdc1, Chmp1b2, Tent5d, Mbtps2,
Eif1ax, Piga, ENSMUSG00000097797, Rpl7, Paqr8, 6720483E21Rik, Fam135a, Gm37580, Zfp451, Imp4, Vma22, Ankrd39, Actr1b, Tmem131, Vwa3b, Mgat4a, Cnot11, Map4k4, Gm37347, Il18rap, Poglut2, Gls, Dnah7a, Gm37863, 4930444A19Rik,
Ino80d, Ino80dos, Eef1b2, Ndufs1, Gm28981, Acadl, Aamp, Pnkd, Tmbim1, Ctdsp1, Retreg2, Ankzf1, Atg9a, Gm28294, Ptprn, Fam124b, ENSMUSG00000087538, Cops7b, Otos, Rnpepl1, 5033417F24Rik, Sned1, D2hgdh, Relch, Pign,
En1, Rassf5, Ctse, Rbbp5, 6030442K20Rik, Ipo9, ENSMUSG00000104509, Rgs18, Tpr, Odr4, Tsen15, Ncf2, Rnasel, Glul, Teddm2, Mir8114, Stx6, Acbd6, Axdnd1, Cryzl2, Prdx6, Gorab, Slc19a2, Creg1, Pogk,
Mgst3, Uap1, Gm37748, Sh2d1b1, Cd48, ENSMUSG00000103083, Slamf1, 4933439K11Rik, Dusp23, Ahctf1, ENSMUSG00000073486, Lbr, Degs1, Tlr5, Angel2, Myct1, Rab32, Stx11, Adat2, Pex3, Txlnb, Stx7, Arhgap18, Mfsd4b3-ps, Cdk19,
Fig4, Ak9, ENSMUSG00000112766, Cep85l, Gm47641, Man1a, Gm16998, Tbc1d32, Duxf3, Anapc16, Ascc1, Psap, Slc29a3, ENSMUSG00000112592, Pcbd1, D830039M14Rik, Reep3, Rhobtb1, Rab36, Gm46234, Cabin1, Adarb1, Sumo3, Icosl, Cstb,
Pdxk, Hacl2, Syde1, 2610008E11Rik, Polrmt, Cnn2, Atp8b3, Sppl2b, Gng7, Map2k2, Mfsd12, Zfp873, Gm40723, Gm37908, Mterf2, Pwp1, Cdk17, Mrpl42, Gm33377, Tmtc2, Gm15663, E2f7, Tph2, Tmem19, Atp23,
Arhgap9, Ormdl2, Sarnp, Gm12592, Pes1, Ccdc117, Pold2, Ddx56, Zmiz2, Eldr, Fbxo48, Meis1, Gm12043, Wdpcp, Mdh1, Pnpt1, Gm12094, Snrnp25, Ccng1, Rnf145, Cdkl3, Kif3a, A430108G06Rik, Cdc42se2, Sap30l,
2010001A14Rik, Cnot8, Zfp39, ENSMUSG00000086063, Nlrp3, Med9, Med9os, Drg2, Flii, Shmt1, Mapk7, Sack1g, Pigl, Trpv2, Lrrc75a, Mmgt2, Usp43, Slc25a35, Snord118, Plscr3, Dhx33, ENSMUSG00000105756, Atp2a3, Hic1, Pitpna,
ENSMUSG00000085088, Gm10392, Rnf135, Rhot1, Lig3, Gm11423, Ccl6, Coil, Chad, Zfp652, Arhgap23, Epop, Pcgf2, Lasp1, Rpl19, Med1, Stat5b, Nbr1, Brca1, Etv4, ENSMUSG00000085594, Arhgap27os3, Wnt3, Itgb3, Cyb561,
Gm9910, Ddx42, Ftsj3, Psmc5, Bptf, ENSMUSG00000085844, Nherf1, Kctd2, Atp5pd, Jpt1, Gga3, Mrps7, Slc25a19, Llgl2, Myo15b, Recql5, Sap30bp, Galk1, Acox1, Ten1, Sec14l1, Septin9, 6030468B19Rik, Syngr2, Gm20708,
Afmid, Tk1, Ccdc40, Tbc1d16, Slc25a10, ENSMUSG00000086929, Gps1, Rfng, Dtnb, Atad2b, Gm48607, Cimip5, Adi1, Brms1l, Fancm, Gm47870, Rps29, ENSMUSG00000099021, ENSMUSG00000105788, ENSMUSG00000106279, Jkamp, L3hypdh, Dhrs7, Hif1a, Gphn,
Gm48226, Pigh, Rad51b, Gm47766, Actn1, Zfyve1, Aldh6a1, Lin52, Jdp2, Batf, Snw1, Gpr65, Zc3h14, Gm20702, Cpsf2, Ndufb1, Cyp46a1, ENSMUSG00000113361, Zfp839, Rcor1, Gm15995, Atp5mj, Clba1, Gpr132, ENSMUSG00000097476,
Tedc1, Ighv1-58, Ighv1-82, Zfp386, Sp4, Lgals8, B3galnt2, AW209491, Vps41, Prss16, ENSMUSG00000104750, ENSMUSG00000085603, Dusp22, Serpinb9, Nqo2, Psmg4, Cdyl, Gmpr, Nsd1, Tmed9, ENSMUSG00000098328, Slc35d2, Zfp759, Gm17039, Gm28044,
Zfp953, Zfp429, Zfp729a, ENSMUSG00000114923, Tent4a, Slc12a7, Sdha, Ccdc127, Polr3g, Mblac2, Cox7c, A630019I02Rik, Tbca, Wdr41, Polk, Gcnt4, Smn1, Slc30a5, Rgs7bp, Lrrc70, ENSMUSG00000114307, Gm38397, Prkcd, Stab1, Wapl,
ENSMUSG00000115007, Ero1a, Styx, Ddhd1, Mir5131, Cnih1, Gm48933, Gm18811, Gch1, Dlgap5, Tep1, Gm26782, Gm49342, Pnp, Or5au1, Sall2, Oxa1l, Ap1g2, Ripk3, Cbln3, Khnyn, Mcpt8, Il17d, Sap18, Mir3077,
ENSMUSG00000097997, ENSMUSG00000098626, Neil2, Xkr6, Ptk2b, Rhobtb2, Bmp1, Nudt18, Xpo7, Epsti1, Dgkh, Kbtbd6, Elf1, Tdrd3, Fbxl3, Gm49033, Abcc4, Dnajc3, Ipo5, Dab2, Lifr, Zfr, Gm5468, Retreg1, Trio,
Gm41300, Gm16137, Gm8705, Lratd2, Ndrg1, ENSMUSG00000091412, Arc, Top1mt, Sack1h, Iqank1, Hsf1, Bop1, Slc39a4, Ncf4, Tst, Gm49510, Pla2g6, Dnal4, Apobec3, Mrtfa, L3mbtl2, Tob2, Srebf2, Smdt1, Nfam1,
Phf21b, Atxn10, ENSMUSG00000089680, Hdac10, Scaf11, Tuba1c, Tmt1a, I730030J21Rik, Fignl2, Acvrl1, Nr4a1, Spryd3, ENSMUSG00000052414, Atf7, Nudt16l1, Gm16861, Pmm2, Tmem186, Mrtfb, Mir484, Cebpd, Spidr, Tmem191, Ess2, Tango2,
Yeats2, Abcf3, Gm15760, C730014E05Rik, Bdh1, Gm15743, Tnk2, Parp14, Fam162a, Mix23, Golgb1, Gm49599, 4932412D23Rik, Cd200r4, Cblb, Tbc1d23, Riox2, Pros1, 4930478L05Rik, Adamts1, Mis18a, Mrps6, Slc5a3, Gm49711, B230307C23Rik,
ENSMUSG00000097874, A630089N07Rik, ENSMUSG00000023795, 3300005D01Rik, Ezr, Acat2, Chd1, Ppp2r1a, Gm49761, Zfp160, Zfp52, 9330136K24Rik, Pkmyt1, ENSMUSG00000117488, E4f1, Meiob, Cramp1, Ift140, Nme4, Lemd2, Smim29, ENSMUSG00000116884, Tcp11, Gm50238, Gm49874,
Mapk14, Kctd20, ENSMUSG00000117080, Stk38, ENSMUSG00000117007, Gm36199, Ccdc167, ENSMUSG00000117434, ENSMUSG00000097305, Pglyrp2, Zfp563, Hnrnpm, Rab11b, ENSMUSG00000090952, Pfdn6, Wdr46, Brd2, Flot1, Trim26, Slc29a1, Srf, Trem1, Dazl, Zfp959, Chaf1a,
Ticam1, Plin3, Fbxl17, Gm17133, ENSMUSG00000117335, Dpy30, Rasgrp3, Cdc42ep3, Dhx57, Morn2, Sos1, Zfp438, Rock1, Rbbp8, Gm50069, Gprasp3, Pik3c3, Matr3, Spata24, Gm50318, 3222401L13Rik, Fchsd1, Yipf5, Lars1, Tnfaip8,
Synpo, Slc26a2, Arhgef37, Nedd4l, ENSMUSG00000114210, Afg3l2, Spire1, Me2, Ier3ip1, ENSMUSG00000117732, Atp9b, Fbxo15, Timm21, Cdk2ap2, Tbc1d10c, Pold4, Dpp3, Fibp, Mus81, Cfl1, Map3k11, Pcnx3, Ehbp1l1, Tigd3, Vps51,
Map4k2, Ccdc88b, Esrra, Gpr137, Bad, Ppp1r14b, Dnajc4, Nudt22, Trpt1, Atl3, Bscl2, Slc15a3, ENSMUSG00000118027, Osbp, Psat1, Carnmt1, 1110059E24Rik, Abhd17b, D930032P07Rik, Rcl1, Cd274, Lipa, Ifit2, Fgfbp3, Frat2,
Gm46644, Marveld1, Slf2, Sfxn3, Kazald1, Poll, Dpcd, Pprc1, Borcs7, Calhm2, Slk, Mxi1, Smc3, Gm50402, Pdcd4, Nanos1, Gm13391, Vim, Arhgap21, Gm13375, Apbb1ip, Fut7, Snhg7os, Olfm1, Cfap77,
Zdhhc12, Spout1, Abl1, LOC139307843, ENSMUSG00000050592, Swi5, Eeig1, Phf19, Gm13448, Morn5, Ndufa8, Ptgs1, Nmi, Tanc1, Cobll1, ENSMUSG00000086881, Galnt3, Gm28638, Spc25, Ssb, Gorasp2, Gm26558, Sp3, Atf2, Ift70a2,
Ift70a1, Itga4, Cerkl, Btbd18, Selenoh, Ptprj, Spi1, Arfgap2, ENSMUSG00000085261, ENSMUSG00000085976, 4631405J19Rik, Mpped2, Ccdc34, Zfp770, Meis2, Knstrn, Itpka, Vps39, Snap23, Ctdspl2, Mageb3, Spata5l1, Trpm7, Mtln, Anapc1,
Ckap2l, Gm14023, Atrn, ENSMUSG00000085566, Rnf24, Tmx4, Jag1, Polr3f, Dzank1, Smim26, Ralgapa2, Thbd, Cd93, Trib3, Mcts2, Tpx2, Ahcy, ENSMUSG00000109877, Procr, Mmp24os1, Dlgap4, Top1, Fitm2, ENSMUSG00000053353, Zfp334,
Pard6b, Ctsz, Lsm14b, Slc17a9, ENSMUSG00000098051, Rgs19, Pcmtd2, Zc2hc1a, Mtfr1, ENSMUSG00000048106, Tnik, Mynn, Sec62, ENSMUSG00000097786, Dcun1d1, ENSMUSG00000085655, Mccc1, Mccc1os, Naa15, Rab33b, Gm43804, Gatb, ENSMUSG00000085527, Dclk2, Iqgap3,
Msto1, Krtcap2, Trim46, S100a2, S100a4, Celf3, Tnfaip8l2, Prune1, Ecm1, H2ac18, Gm20634, ENSMUSG00000105610, H4c14, Gm38227, ENSMUSG00000064796, Terc, Vangl1, ENSMUSG00000089916, Ptpn22, Mov10, Cyb561d1, Snx7, Gclm, Tifa, Casp6,
Mcub, Gm42567, Gm30648, Nfkb1, Pdlim5, Ctbs, Acadm, Bpnt2, Ndufaf6, Ints8, Rad54b, Rbm12b1, Decr1, Cpne3, C9orf72, ENSMUSG00000084828, 4930509K18Rik, Ubap2, Rnf38, Grhpr, Gm568, Slc44a1, Akna, Trim32, Cdk5rap2,
Ccdc171, Dennd4c, Atg4c, Slc35d1, Stil, Atpaf1, ENSMUSG00000028700, Ipp, Dph2, Hyi, Gm12898, Thrap3, Trappc3, Clspn, Sfpq, Gja4, Tlr12, Phc2, ENSMUSG00000087575, Hdac1, ENSMUSG00000084869, Eya3, Rpa2, Ahdc1, Pdik1l,
Maco1, ENSMUSG00000066178, Luzp1, Eif4g3, Sh2d5, Capzb, Crocc, Efhd2, Gm29367, Dhrs3, Miip, Fv1, Fbxo6, Gm13206, Ube4b, ENSMUSG00000084807, Icmt, Tmem240, 1500002C15Rik, Fam133b, Gm43017, Gtpbp10, A630072M18Rik, Napepld, Rint1,
Cdk5, Hadha, Hadhb, Slc35f6, Mir5625, Mpv17, Mrpl33, ENSMUSG00000088514, Fosl2, Gm43851, Sh3bp2, Htt, Stx18, Tlr6, Ugdh, N4bp2, ENSMUSG00000106978, 4930425K10Rik, Nfxl1, Clock, Gm7467, ENSMUSG00000072852, Stap1, Gm19619, Septin11,
Gm43173, Gm42602, Gm42601, Spp1, Gm42793, Lrrc8c, Cdc7, Gfi1, ENSMUSG00000090030, Atp5me, ENSMUSG00000118523, Pcgf3, Dgkq, Zfp605, Chfr, Pole, Chek2, Hscb, Gm42778, ENSMUSG00000104576, Myo1h, Mmab, Mvk, Fam222a, Tchp,
ENSMUSG00000094377, ENSMUSG00000096243, Rab35, 1110006O24Rik, C330018A13Rik, 4933424N20Rik, Gm43275, Rasal1, Sh2b3, Hvcn1, A930024E05Rik, Gm38102, Setd1b, Mlxip, Ccdc62, Ogfod2, ENSMUSG00000085433, Pitpnm2, Bri3bp, Ran, Mrps17, Gusb, Kctd7, Gm42885, Baz1b,
ENSMUSG00000106913, ENSMUSG00000090873, Epo, ENSMUSG00000029720, Lrch4, Lamtor4, Mad1l1, Eif3b, Card11, Sdk1, Zfp12, Smurf1, Arpc1b, Usp12, Slc7a1, ENSMUSG00000087647, Gm15409, ENSMUSG00000108207, B3glct, Vps50, Pon2, Slc25a13, Tmem106b, Tfec, Fam3c,
Gcc1, Garin1b, Tspan33, Ahcyl2, Ube2h, 1700095J07Rik, Akr1b10, Kdm7a, Gm49041, Fam131b, Zfp777, Tmem176a, Tmem176b, Cycs, 5430402O13Rik, Spmip4, Snx10, Creb5, Gm16499, 9130019P16Rik, Pde1c, Herc6, Hpgds, Gadd45a, E230016M11Rik,
Il12rb2, Gm26628, Vamp5, Loxl3, Wbp1, Stambp, Alms1, Tgfa, Gm43936, 1600020E01Rik, Gm44418, Gm15612, ENSMUSG00000097693, 1810044D09Rik, Nr2c2, Vgll4, Tmem40, Zfp239, Gm15856, Apobec1, Slc2a3, Lpcat3, Gm20531, Lpar5, Tigar,
Cracr2a, Gprc5a, Sinhcaf, Leng9, Isoc2a, Nat14, Zfp524, Fiz1, Gm44973, Zik1, Zscan18, Zfp324, Mzf1, Lig1, Zswim9, Prkd2, ENSMUSG00000108807, Qpctl, Snrpd2, Apoc2, Bcl3, Zfp180, Plaur, Xrcc1, Pafah1b3,
Ceacam2, Bckdha, Exosc5, Zfp974, Zfp850, Hnrnpl, Gm44702, Fam98c, ENSMUSG00000099098, Zfp74, ENSMUSG00000063623, Cox7a1, Lin37, Lsr, Fam187b, Gramd1a, Gpi1, Zfp507, E130304I02Rik, Zfp536, Plekhf1, Etfb, Etfbl, Atf5, ENSMUSG00000074141,
Nup62, Trpm4, Tmem143, Syngr4, Odad1, Gm45442, Prmt3, Mkrn3, ENSMUSG00000108620, Lrrk1, Gm44688, Mrps11, Mrpl46, Ticrr, Zfp710, Gm21057, ENSMUSG00000108757, Zfp592, Platr32, Whamm, Gm10160, ENSMUSG00000109383, ENSMUSG00000085080, Abhd17c, ENSMUSG00000097016,
Zfand6, 2610206C17Rik, Ctsc, Tmem126b, Usp35, Kctd21, Serpinh1, ENSMUSG00000109002, Ucp2, Plekhb1, ENSMUSG00000109171, ENSMUSG00000110239, ENSMUSG00000073985, Trim6, ENSMUSG00000052749, Trim30a, Smpd1, Sbf2, Ampd3, Gm45355, Rras2, Gm45155, Knop1, Iqck, Mosmo,
ENSMUSG00000097343, Plk1, ENSMUSG00000086942, Rbbp6, ENSMUSG00000108452, Kdm8, Mylpf, Zfp747l1, Zfp764, Orai3, Hsd3b7, Stx4a, Gm21974, Vkorc1, Pycard, Gm45205, Mcmbp, Ate1, Nsmce4a, ENSMUSG00000109137, Lhpp, 5830432E09Rik, Glrx3, Gm16201, Spef1l,
Echs1, Mtg1, Rnh1, Hras, Lrrc56, Rassf7, Gatd1, Pnpla2, Chid1, Igf2os, Tspan32os, Tnfrsf26, E230032D23Rik, Osbpl5, Nadsyn1, Arhgef18, Pex11g, Cers4, Efnb2, ENSMUSG00000040467, Arglu1, Gm32540, Cars2, Agpat5, Ido1,
Adam3, Rbpms, Dusp4, Pcm1, Vegfc, Hdnr, Galnt7, Msmo1, Zfp930, Zfp781a, Gm10033, Borcs8, Rfxank, ENSMUSG00000079033, ENSMUSG00000110052, Dda1, Tpm4, Nwd1, Tom1, Gm45822, Arhgap10, ENSMUSG00000097882, Gipc1, Pkn1, Brme1,
Cc2d1a, Trmt1, Tnpo2, Man2b1, Amfr, Nlrc5, ENSMUSG00000097194, Katnb1, Cnot1, Matcap1, ENSMUSG00000110611, Pskh1, Nfatc3, Kars1, Terf2ip, Wwox, Gse1, 1700016A09Rik, Gins2, ENSMUSG00000097773, Slc7a5, ENSMUSG00000074052, Cbfa2t3, Gm45894, 2310022B05Rik,
Trim67, Disc1, Cwf19l2, Birc2, Ccdc82, Sesn3, Olfm2, Atg4d, Dnm2, Zfp809, Anln, Rp9, Vps26b, Ncapd3, Fli1, Gramd1b, Hmbs, Gm47205, Bace1, Sik2, Fdx1, Idh3a, Sin3a, Prmt2ip, Parp6,
ENSMUSG00000088743, Spg21, Adam10, Nedd4, Atosa, Slc17a5, Gm37307, Stag1, Ppm1m, Acy1, Pcbp4, Gm28959, Rbm15b, Manf, ENSMUSG00000090207, Gmppb, Qrich1, Slc26a6, Pfkfb4, Gm38004, Ubp1, Gpd1l, Plcd1, Csrnp1, ENSMUSG00000110730,
Fyco1, Tfe3, Pqbp1, Timm17b, Nkrf, Septin6, Slc25a14, ENSMUSG00000087365, Htatsf1, Ids, Irak1, Mir718, Mir5132, Gdi1, Mtcp1, Brcc3, Cmc4, Prkx, Tab3, Pola1, Eif2s3x, Yipf6, Pja1, Pdzd11, Kif4,
Il2rg, ENSMUSG00000092463, Taf1, 2810403D21Rik, Brwd3, Timm8a1, Prps1, Nxt2, Vcf2, Apex2, Phf8, Sat1, Prdx4, Pdha1, Phka2, Rbbp7, Siah1b, Gm15232, Prps2, Sgk3, Lactb2, Trpa1, Gdap1, Efhc1, Tmem14a,
Ptp4a1, ENSMUSG00000101223, Zap70, Inpp4a, Chst10, 1700066B17Rik, Il1r1, Mrps9, ENSMUSG00000100701, Myo1b, Nab1, Mfsd6, Akap19, Stk17b, Sgo2a, Clk1, Als2, Fzd7, Cyp20a1, ENSMUSG00000098850, Zdbf2, ENSMUSG00000087561, ENSMUSG00000092705, Tns1, Rufy4,
Dnpep, Ap1s3, Serpine2, Gm29125, Gm38062, Slc16a14, Sp110, Gm16094, A630001G21Rik, Mir8096, Gm19582, Arl4c, Sh3bp4, Ramp1, Scly, Ilkap, Gpr35, Rnu4atac, ENSMUSG00000107722, Gm29454, Tmem177, Dbi, 3110009E18Rik, Steap3, Gm37772,
Zranb3, R3hdm1, Pfkfb2, Gm28857, Rab29, Gm38140, Ppp1r12b, Zfp281, Platr23, Aspm, Cdc73, Uchl5, Gm29170, Ptgs2, Ptgs2os, Ptgs2os2, Niban1, Lamc1, C230024C17Rik, Gm28286, Cep350, ENSMUSG00000102833, Ralgps2, ENSMUSG00000101905, ENSMUSG00000049881,
Rasal2, Rc3h1, Mettl13, Prrc2c, 1700029M03Rik, ENSMUSG00000103242, ENSMUSG00000102363, Gm37856, Tada1, Atf6, Gm10522, Fcgr3, Fcer1g, Cd244a, Cd84, Gm37145, Igsf9, Ifi204, Fh1, Exo1, Hnrnpu, Drc8, Kif26b, Smyd3, Pycr2,
Hlx, Gm37074, Nenf, Ints7, Dtl, Esr1, Fbxo5, Ipcef1, Ppil4, Ginm1, Gm48614, Fbxo30, ENSMUSG00000097007, Utrn, Map3k5, H60b, Rnf146, Gm30698, Ncoa7, Rnf217, Fyn, Cd164, ENSMUSG00000111131, ENSMUSG00000085666, Scml4,
Crybg1, Ranbp2, Pldi, Jmjd1c, Nrbf2, Gm47078, Ccdc6, Bcr, Gstt2, Mif, Trpm2, Pfkl, ENSMUSG00000112433, ENSMUSG00000112623, Med16, ENSMUSG00000095023, Tmem259, Pcsk4, Reep6, Mbd3, Mob3a, Lsm7, Thop1, Mir5615-1, Matk,
Pip5k1c, Tbxa2r, Fzr1, Gna15, Hcfc2, Gm38560, Gas2l3, Fgd6, Nr2c1, Ndufa12, Gm16155, ENSMUSG00000089146, Gm47719, Gm47718, Atp2b1, Gm48768, Galnt4, ENSMUSG00000112544, Gm34921, ENSMUSG00000112082, Gm34983, Ppp1r12a, Gm36283, Csrp2, Phlda1,
Glipr1, Helb, Hmga2, Gm48435, Gm48591, Rassf3, Slc16a7, Cdk4, Os9, Dtx3, F420014N23Rik, Ddit3, ENSMUSG00000092384, LOC139637967, Ptges3, Timeless, Il23a, Cs, Cd63, Tespa1, Sfi1, Gm12735, Drg1, Slc35e4, Sec14l2,
Tbc1d10a, Castor1, Zmat5, Uqcr10, Mrps24, Urgcp, Ube2d-ps, Aebp1, Gck, Myo1g, Ikzf1, ENSMUSG00000085652, Vps54, Tmem17, Sanbr, Ccdc88a, Bod1, Nprl3, Lcp2, Spdl1, Ccnjl, Lsm11, Havcr2, Mrnip, Gm26542,
Xtbd1, Gm2a, ENSMUSG00000087347, Trim17, H2ac25, H2bc26, ENSMUSG00000106175, Tom1l2, Drc3, Gid4, Atpaf2, Alkbh5, Llgl1, Usp22, Ulk2, Snord49b, Snord49a, 2410006H16Rik, Zfp287, Trim16, Gas7, ENSMUSG00000087058, Pik3r5, Arhgef15, Alox8,
Fxr2, Gm12309, Cd68, Tnfsf13, Tmem256, Mir6924, Slc16a13, Mink1, Gp1ba, 9230020A06Rik, Wscd1, Pimreg, Xaf1, Cluh, Mnt, ENSMUSG00000109715, Dbil5, Gemin4, Nxn, Git1, Bltp2, Nlk, Lyrm9, Lgals9, Rab11fip4os1,
Suz12, C030013C21Rik, Myo1d, Ccl2, Rad51d, Slfn2, Slfn3, ENSMUSG00000083161, Slfnlnc, Mmp28, Ccl3, Mrm1, Ggnbp2, Ints2, Dhx40, Ska2, Prr11, Rad51c, Tex14, ENSMUSG00000098641, ENSMUSG00000104896, Vezf1, ENSMUSG00000018378, Dgke, Pctp,
Luc7l3, Abcc3, Acsf2, Xylt2, Gm11542, Phospho1, Gm37179, Atp5mc1, Hoxb7, Gm11537, Pip4k2b, Mir8102, Mien1, Gm12352, Thra, Msl1, Nt5c3b, Cnp, Hspb9, Retreg3, Tubg1, Tubg2, Plekhh3, Tmem106a, G6pc3,
Hdac5, Mir8101, Ubtf, Map3k14, ENSMUSG00000078635, Dcaf7, Ccdc47, Gm11707, Gm11714, Prkca, ENSMUSG00000099630, ENSMUSG00000086733, Map2k6, Kcnj2, Cd300lb, Cd300ld3, Fads6, ENSMUSG00000085072, Snhg16, Snord1c, Gm11729, ENSMUSG00000085434, Mir1932, Rnf213, Reno1,
Faap100, Nploc4, Slc16a3, Metrnl, Dnmt3aos, Ncoa1, Wdcp, Rock2, Gm49326, Ywhaq, Gm4419, Kidins220, Pik3cg, ENSMUSG00000112171, Snx13, Ankmy2, Arl4a, Arl4aos, Lsmem1, Dtd2, ENSMUSG00000095590, Mia2, ENSMUSG00000099250, ENSMUSG00000105145, ENSMUSG00000105398,
5830428M24Rik, Nin, Pygl, Gm48747, Actr10, Timm9, 2700049A03Rik, Pcnx4, Gm39473, Rab15, Plek2, Susd6, Gm47941, Gm49654, Pcnx1, Sipa1l1, Dcaf4, Papln, Dnal1, Pnma1, Fam161b, Coq6, Gm47863, ENSMUSG00000086689, Sel1l,
Trip11, ENSMUSG00000093579, Btbd7, Syne3, Gm47648, Hhipl1, Evl, Inf2, Akt1, Cep170b, Pld4, Ighj4, Ighv1-5, ENSMUSG00000098357, Ighv1-47, Ighv8-4, ENSMUSG00000094198, Ighv1-55, Ighv8-7, ENSMUSG00000106325, ENSMUSG00000106601, ENSMUSG00000106599, ENSMUSG00000096020, Ighv1-76, ENSMUSG00000105123,
ENSMUSG00000094075, Ighv1-84, Akr1e1, ENSMUSG00000094772, Pfkp, Zmynd11, Lyst, Ggps1, Inhba, Gpr141, Aoah, H4c11, Gm11292, H2bc9, H3c6, H4c4, ENSMUSG00000104997, Slc17a4, Ripor2, Gmnn, Aldh5a1, ENSMUSG00000086448, Gmds, ENSMUSG00000113965, Gm47065,
Gm47150, Nrn1, ENSMUSG00000100932, ENSMUSG00000114800, Tmem14c, Tmem170b, Edn1, ENSMUSG00000112983, Gm34084, Jarid2, Atxn1, Nup153, Zfp169, ENSMUSG00000053181, Fam120a, Fgd3, Bicd2, Fbxw17, Syk, Gm48623, ENSMUSG00000080454, Tspan17, Hk3, Dok3, Gm47918,
Gm3325, Zfp808, Platr25, Gm47603, Zfp708, Gm28557, Zfp456, Gm28041, D030007L05Rik, Mrpl36, Gm47467, Gm47469, Gm46430, Erap1, 9330111N05Rik, Gm4211, Mef2c, ENSMUSG00000089940, Msh3, Dhfr, Mtx3, ENSMUSG00000093106, Cert1, Hmgcr, Hexb,
Enc1, ENSMUSG00000097828, Naip6, Cd180, Adamts6, Kif2a, 3830408C21Rik, Gm15287, Slc38a9, Emb, Gm17509, Mrps30, ENSMUSG00000097411, Hmgcs1, Nim1k, Ptprg, Cep15, Gm49355, Thoc7, Gm48860, Gng2, Ndst2, Vdac2, Comtd1, A430057M04Rik,
Lrmda, Mir3075, Anxa11, Stimate, Dnah1, Gm49217, Tmem273, ENSMUSG00000115523, Glud1, Shld2, Bmpr1a, Tspan14, Gm49364, Fermt2, Cdkn3, Lgals3, Parp2, Rpph1, Klhl33, Rnase12, Rnase6, Prmt5, Ajuba, Cebpe, Gmpr2,
Nedd8, Rabggta, Nynrin, Sdr39u1, Cryl1, Xpo4, Spata13, Mipep, Mipepos, Arl11, Kpna3, Mir6541, Elp3, Esco2, Ebf2, Chmp7, Sorbs3, Dmtn, Fndc3a, Gm4606, ENSMUSG00000115085, Lpar6, Rb1, Esd, Gm4278,
Lcp1, ENSMUSG00000089733, Ccdc122, Lacc1, Bora, Mzt1, Tbc1d4, ENSMUSG00000114980, Ptger4, Nadk2, Amacr, Basp1, Ank, Otulin, ENSMUSG00000115641, Dap, Rida, Pop1, Gm34150, Rims2, Ext1, Sntb1, Ntaq1, Fbxo32, Sla,
St3gal1, Ago2, Ptk2, Gm49066, Slc45a4, ENSMUSG00000100880, Ly6e, ENSMUSG00000101132, Gm37042, Gsdmd, Parp10, Mroh1, Zftraf1, Slc33a2, Lrrc24, Ift27, Gm49694, Csf2rb, Mpst, Cyth4, Mfng, Card10, Lgals1, ENSMUSG00000116287, Ankrd54,
Ddx17, Gm49412, Gm23220, Grap2, Tef, Mir33, Naga, Rrp7a, ENSMUSG00000115925, Samm50, Rtl6, Prr5, 5031439G07Rik, Lncppara, Ttc38, Trmu, Gm49548, Pim3, Shank3, Yaf2, Arid2, Endou, Vdr, Zfp641, Rnd1
